tRNA (cytidine) methyltransferase activity
Mus musculus, Gene Ontology annotations

Catalysis of the reaction: S-adenosyl-L-methionine + tRNA = S-adenosyl-L-homocysteine + tRNA containing methylcytosine.

Identifier: GO:0016427
Synonyms: tRNA (cytosine) methyltransferase activity
Parent terms: is a tRNA methyltransferase activity; is a S-adenosylmethionine-dependent methyltransferase activity
Child terms with annotated genes: tRNA (cytidine-N5)-methyltransferase activity (5); tRNA (cytidine-N3)-methyltransferase activity (3); tRNA (cytidine(32)-2'-O-ribose)-methyltransferase activity (1); tRNA (cytidine(4)/adenine(4)-2'-O-ribose)-methyltransferase activity (1); tRNA (cytidine(34)-2'-O-ribose)-methyltransferase activity (1)
Aspect: molecular function
Evidence codes: ISO sequence orthology; ISS sequence or structural similarity

Genes annotated directly (1):
- Mettl2 (methyltransferase 2, methylcytidine): enables, ISS; ISO

Further genes annotated to more specific terms (9):
- Nsun6 (NOL1/NOP2/Sun domain family member 6)
- Trdmt1 (tRNA aspartic acid methyltransferase 1)
- Nsun2 (NOL1/NOP2/Sun domain family member 2)
- Trmt13 (tRNA methyltransferase 13)
- Ftsj1 (FtsJ RNA 2'-O-methyltransferase 1)
- Mettl6 (methyltransferase 6, methylcytidine)
- Nsun3 (NOL1/NOP2/Sun domain family member 3)
- Mettl8 (methyltransferase 8, methylcytidine)
- Nsun4 (NOL1/NOP2/Sun domain family, member 4)
